eRF1 methyltransferase complex (GO:0035657)
Homo sapiens, miEAA, GO Annotations indirect mature

microRNAs (13):
hsa-miR-183-3p, hsa-miR-20b-3p, hsa-miR-26b-5p, hsa-miR-3120-5p, hsa-miR-3929, hsa-miR-4421, hsa-miR-4427, hsa-miR-4478, hsa-miR-4680-3p, hsa-miR-5187-3p, hsa-miR-5699-3p, hsa-miR-6748-3p, hsa-miR-99a-5p
